GOBP_GLOMERULAR_EPITHELIAL_CELL_DEVELOPMENT
Homo sapiens, MSigDB 2026.2.Hs, GO biological process

glomerular epithelial cell development

Exact source: GO:0072310

Members (9):
- FOXJ1 (forkhead box J1)
- IQGAP1 (IQ motif containing GTPase activating protein 1)
- NOTCH2 (notch receptor 2)
- MYO1E (myosin IE)
- MAGI2 (membrane associated guanylate kinase, WW and PDZ domain containing 2)
- NPHS1 (NPHS1 adhesion molecule, nephrin)
- JAG1 (jagged canonical Notch ligand 1)
- NPHS2 (NPHS2 stomatin family member, podocin)
- PODXL (podocalyxin like)
